Set: TEAD4_MCF-7_hg19_2
Species: Homo sapiens
Database: Harmonizome dataset ENCODE Transcription Factor Binding Site Profiles
Set type: transcription factor binding site profile
Association: gene-transcription factor binding site profile associations by binding of transcription factor near transcription start site of gene in cell line
Measurement: transcription factor DNA-binding by ChIP-seq

Genes (237):
RNASE4, HMGN4, F7, MACC1, PRMT5, MS4A7, KCNJ13, VTRNA1-1, WIPI1, H2AC6, CTDSP2, ZNF444, FBXL18, DSCAM-AS1, TMBIM4, ROPN1B, ZBTB11, PKP4, MIR4472-2, PARP2, IER3, SMNDC1, LOC647323, AHCY, LOC399715,
GATA3, TRA2B, AMOTL2, NACA4P, BNC1, KRTAP3-1, PRR11, CCDC90B, HDAC7, RAF1, NDUFS7, SNORA11B, TRIM41, SRSF3, KRT18, ZBED11, TGM1, CLK1, FOXJ3, SEMA3B, COXFA4, AFMID, DKFZP434J0226, HES1, PTPRE,
TMPRSS11F, HABP2, AFAP1, ATF6, CCN2, ZBED5, SULT2B1, H2BC4, SHF, VTRNA1-2, ANG, PDZK1, RBM17, TRAF4, MIR3175, GTF3C6, TK1, CLIP1, ADARB1, PIWIL3, CST6, SBDSP1, LOC643770, HCFC1R1, DTWD1,
OR4K5, ZC3H6, LOC100132356, DCAF4, DDX5, LINC00862, PLAC8, NEMF, H3C3, CHTOP, TMEM205, LGALS8, FAM227B, GLG1, MACROD1, IFT43, DNMBP, LINC01555, CBX3, THOC6, PPP1R13L, TRIQK, CCDC107, SSR3, THBS1,
CREB3L2, GRHL2, BSCL2, SGK3, ALOXE3, POLR3E, SKA2, LSM14A, KMT2E, RARG, KCNG3, LINC00111, ZG16, GSTA4, RNU4ATAC, EHD1, POLR1G, MUCL3, IFRD1, KRTAP3-2, ARHGEF6, FREM2, NR2F2, MYNN, MIR554,
RMRP, PPP6R3, TIA1, PRKCSH, LATS2, EPS8, MIR4698, BCL9L, SLC45A4, LINC00273, STX10, LOC100505658, ANKRD2, CFAP418, VTRNA1-3, RPPH1, KNL1, METTL26, S100A13, MIR760, CEP95, TYW1B, SERPINA3, MISP, MIR4521,
ATAD2, CDS1, PLD1, WDR74, MIRLET7I, HSPB1, LMCD1, MYL12A, GUCA2A, SMARCD2, SCARNA27, AGBL5, ODAD3, ITGB2, GLIPR1L1, SNORD104, SEMA3C, LINC01465, LINC00189, MYO6, IER2, TRIM7, PTPN14, GSTP1, KRT8,
RNU11, ESRP2, POC1A, HNRNPA2B1, SH2D3A, SALL4, LOC100130264, SNORA50C, LSMEM1, MYL12B, SLC37A3, PARD6B, BATF, MIR4638, MALAT1, C1QTNF6, ANXA9, DYNC2I2, TFF1, HMGA1P7, TPD52L1, EPC1, CITED2, CCDC148, ANKRD1,
GNG3, C18orf63, MIR4429, S100A2, SRI, TEAD1, RBM8A, LOC100130880, CUEDC1, SPTSSB, MYL6, PSMB6, GOLGA7B, DPP9, POLG, ANXA3, MIR21, TNRC18, PLEKHG2, GREB1, EIF4G2, RBL2, NCOA7, ZMYND11, HES7,
AGR3, SLC7A6, PCDHA12, MRPL48, PRSS22, PA2G4P4, GINS1, CLU, MIR4492, KLHL5, SSR4P1, TMEM105
